PSKH1 (protein serine kinase H1)
Homo sapiens, KEA3, prePPI library

Content: binding partners predicted by PrePPI

Interacting proteins (425):
PRKAR1B, CDC6, ERBB3, BAG3, GNB2, EPHA5, PSKH2, NRBP1, PLK1, RPS6KA1, MAPK8IP1, GNB1, ULK2, GRB2, STK11, PLK5, CALU, DIPK1B, RPS6KA3, SCYL3, MAP3K3, TRIB3, MAP3K5, STK33, FGFR2,
TNNI3K, STAT1, EPHA3, MAP2K3, IRAK1, GRK5, PRKCH, DGKZ, TSSK1B, MARK2, MAPKAPK2, ANKS4B, PRKD3, ASB4, SIK1, HSP90AA1, MATK, FGFR1, STK32C, CDK5R2, SIK3, MAP4K1, MAP3K6, LYN, MAPK15,
PRKCB, PRKD2, RIPK1, STK36, CSNK1G2, MAP2K6, MYLK2, MAK, PDPK1, ANKS3, NEK9, TSSK4, TSSK2, GNB4, ANKK1, MAP4K2, MAST2, FYN, DCLK2, EPHA4, MIB2, TSSK3, FBXW5, SRPK2, RDH13,
CSNK1A1L, ROCK1, NOTCH2, AMHR2, PRKACA, NIM1K, AURKC, SFN, PRKY, JAK3, TAOK1, MAP3K12, WNK2, RET, ANKRD37, NUAK2, NFKBID, CABLES2, LATS2, FANK1, KSR1, VRK3, MAP3K4, DCLK1, CSNK1G1,
PTK2B, RPS6KA2, PDPK2P, ACVR1B, EPHB4, SRMS, MAP3K11, SCYL1, PRKCE, MAP2K1, NEK2, RPS6KA6, TLK2, PKMYT1, CDK9, PRKG2, CDK3, AKT2, ASB18, PHKG1, AGAP1, ROR1, ABL1, MINK1, BMX,
BRAF, EPHA10, MADD, ULK3, SNTA1, EP300, CCNE1, DUSP10, ARAF, DDR2, MOS, ASB16, PPP1R16A, PLK3, MAPK9, CAMKV, NEK4, ANKRD50, GRK2, ANKRD65, STK32B, TRIB1, ADCK1, MARK4, ANKRD55,
MAPK11, NEK10, CSNK2A1, GAK, BRSK1, LCK, JAK2, DAPK1, ASPG, ANKRD35, TSSK6, GNA11, AKT1, MAPK6, ERN2, GRK1, PRKAB1, MAPK3, SGK2, TGFBR1, ASB8, STK40, ESPNL, MAPK1, MKNK1,
ASB9, MYLK, CDKL2, IBTK, MAP2K7, CAMK2A, FEM1A, RIOK3, BMPR2, PSKH1, TESK2, MAPK13, ACVR1C, PRKX, RAVER1, PRKCI, PTK2, PRKAA2, PRKG1, STK4, PLA2G6, NTRK1, PRKAR2A, EPHB3, GPANK1,
TAOK2, HIPK4, MAP3K1, MAP3K20, ASB1, CNPPD1, NOTCH3, DYRK3, MKNK2, ANKS6, ANKRD9, STK3, MAP3K21, STK25, HSP90AB1, ILK, RPS6KB1, MAP3K8, EPHA2, PFKFB1, ANKRD42, CDKN2A, MAST3, RPS6KC1, PLEKHH3,
CHUK, PKN1, CCND3, PRKCD, RPS6KA5, FGR, SPTAN1, PRKCG, IGF1R, NEK6, MAP3K19, CDKL4, PHKG2, NXF1, SRPK1, MYLK3, ELAVL1, RIPK3, ANKRD52, MAP3K10, MYO3B, TNK2, CCND1, PIM1, PPFIA4,
NFKBIZ, YWHAQ, HCK, MAPKAPK5, MAPK12, NEK8, CSNK1G3, NRBP2, MARK3, PPP1R27, MAP3K2, EPHA6, NEK3, RPS6KB2, AGAP3, KALRN, MST1R, YWHAE, CIT, PRKD1, DYRK1A, MAPK4, FGFR4, CCNA2, TRIM28,
MAP3K13, CDK5R1, PXK, CDK5, CDC42BPB, CELF3, PAK1, EPHA8, RBM27, NLK, PPP1R13L, PRKCQ, DAPK3, ASB14, PAK4, PRKCZ, CILK1, BTK, HIPK1, RPS6KA4, GRK6, EHMT1, PDGFRB, SMG5, CAMTA2,
ANKEF1, PDIK1L, ABTB2, CAMK2G, MAP2K4, AURKA, ANKRD16, PRKAA1, AAK1, CDK7, AKT3, ITK, NPR1, SRC, EGFR, PIM3, GRK7, CHEK1, STK24, TGFBR2, SRPK3, ASB10, MAPKAPK3, CSK, ABL2,
NEK7, CAMK2D, TESK1, ATM, CAMKK2, CDK2, RAF1, INVS, TANC1, SPEG, CAMK1D, ESPN, GSK3A, STK32A, SNRK, OBSCN, ACVR1, ASB6, COBL, COQ8A, LATS1, BUB1B, BCORL1, CDK4, ANKRD34A,
CASKIN2, CAMKK1, CDK14, MAST1, EPHB2, ERN1, CCNB1, GSK3B, PKN3, MAP3K7, BRSK2, PRKACG, HIPK2, STK26, MAPK8IP3, STK16, MAP2K2, CSNK2A2, IRAK4, IKBKE, ACVR2B, PRKCA, PKDCC, CSNK2A3, PAK2,
GRK4, GUCY2D, SYK, CSNK1D, LIMK2, CDK10, YWHAB, MYLK4, PTK6, CAMK2B, STRADA, TRIB2, ADCK2, LMTK3, EIF2AK2, NRK, PPP1R12C, CSNK1E, IKBKB, HIPK3, ANKS1A, MAST4, ALK, MUSK, PRKACB,
NOTCH4, PAK3, DAPK2, PRKAR2B, FES, ULK1, NEK5, OXSR1, ANKRD34B, ERBB2, FGFR3, ASB15, NUAK1, LIMK1, PNCK, SBK2, MAP3K14, MAPK10, KIT, GIT1, ANKRD24, SHC1, DYRK1B, CAMK1, MAPK14
